Organism: Homo sapiens
Source: ChEA3 tissue library, muscle
Content: genes co-expressed with the factor in samples of this tissue

Co-expressed genes (300):
AFAP1L2 LRFN5 HOXA13 GFRA3 TBX4 KDR HOXD12 EVX1 CNTFR BAHCC1 APCDD1 DIO3 PITX2 SULT1C4 AKAP4 RSPO2 EVX2 TGFBR3 ENTPD3 HTR1E EGFL6 SLC39A2 MERTK FLT1 EGFLAM
PALD1 IL2RB PCDH17 UNC5A PMP22 REN ARHGEF3 APLNR LINGO2 FGFR2 KIF26A FAM110B MAFB AC009014.3 SEZ6L ZNF516 SLC37A1 DOCK6 HOXD9 IGDCC4 RP11-84C10.1 SLC22A3 GAS7 FGD5 HOXD11
NTRK2 TDO2 TSPAN11 TSPAN18 TLE3 SOX7 COLEC12 RERG COL27A1 TEK IQGAP2 ITPKB FREM1 ADAMTS20 OXER1 MBNL3 GPR20 FERD3L MAGEL2 KCNQ2 LDB2 RALGDS NOP53 TBX3 ISM1
RHOU SST MMP28 LRP4 NET1 EFNA2 RSPO4 NEURL1B PRAC2 ELOVL2 ZNF318 P2RY1 SEMA6A SLC22A2 ZNF496 CTAGE3P EFS CREBBP GALNT8 FZD10 ZCCHC14 BRD3 RP11-736N17.11 CRHBP NOTCH1
LCN9 NDNF GGT1 RP11-500M10.1 ST6GALNAC3 KDM2A MEST KSR1 ATP7B PHF2 MAML1 IGDCC3 FIGNL2 GPRASP1 PROKR1 CD83 MATN2 ARHGEF40 NR0B1 TCF7L1 ZC3H4 SALL4 LY6H CD34 KREMEN1
TLN2 NHSL2 TNN ARMCX4 SLITRK3 PDZRN3 DENND2A LRRC3 TMEM278 TLX1 AXIN2 FBN3 LIN28A FAM163B PDZD4 BCL6B INS-IGF2 BOC TMEM63C SUFU PRAC1 ADCYAP1R1 NLGN4X NXN TTC28
DLGAP3 ALOX15 UNC5C PAX2 ARK2C GABRQ MDFI SETBP1 KLF3 MED12 EP400 VWA1 FOXF1 SYT10 HOXD10 TTLL6 TTYH2 KDM2B STRA6 CXCL14 SFRP2 PELI1 AHDC1 CELSR3 LTB
LY6G6D ANO1 MIDEAS PLAGL1 DCAF12L2 GULP1 SOX14 MDK BRD1 KMT2B CYP2A13 NPY1R SLC35E2B SESN3 ZNF423 DCAF12L1 PCDH12 GPC4 UNK DAMA-236L13.19 ST3GAL2 JCAD PDE9A GLI3 FMNL3
ZNF532 LINGO1 PITX1 TIE1 PRR12 ETV3 GJA4 NNAT MAF LIMD2 DAB2IP DUSP7 LRRN2 ELFN1 H2AJ TNFAIP2 ARSI CYS1 COL6A6 C2CD4C KMT2D MEIS3P2 PLPPR5 PTCH1 NDUFB4P11
HSPA12B DRD2 SCN7A RANBP10 PRKCE LAMC3 CLIP2 SP5 ARHGEF7 ARAP3 ENTREP2 FOS CDX2 PKD1P6 ZBTB34 RP11-478H13.4 GIGYF1 CCDC97 CSRNP1 LRIG1 BCORL1 HUNK PLP1 PHF12 KCTD12
RAMP2 DCHS1 RP11-393M18.5 RERE EGFL7 RNF144A BICRA DSC2 ARHGEF11 EFNB1 DNMT3A ANKRD65 OSBP RP11-3L10.3 ITM2A PPP3CA RHOB SETD1B MYO15B CYB5A ANKS1A SKI EP300 ADNP BEGAIN
TPPP3 EEF2K AC255361.1 TENM4 CDH5 JUN HOXB13 RASIP1 HS3ST3B1 PRMT2IP LUM NID1 CNTNAP2 SPRY1 CRB2 IGF2 DRD4 PRND MSL1 CCDC184 LIN28B SIPA1 KHNYN POU2AF3 B4GALNT4

Transcription factor: TSHZ1 (teashirt zinc finger homeobox 1)
